microRNA set: CTD-3006G17.2
Species: Homo sapiens
Database: miEAA, NPInter mature

microRNAs (5):
- hsa-miR-338-3p
- hsa-miR-668-3p
- hsa-miR-7-2-3p
- hsa-miR-429
- hsa-miR-299-3p
